Organism: Macaca mulatta
Source: Gene Ontology annotations
Aspect: biological process
Evidence codes: IBA biological aspect of ancestor; IEA electronic annotation; ISS sequence or structural similarity

Genes annotated directly (1):
- RBM12 (RNA binding motif protein 12): involved in, IEA; ISS

Genes annotated directly: involved in, IBA (20):
- PDE3A (phosphodiesterase 3A)
- PDE1B (phosphodiesterase 1B)
- PDE5A (phosphodiesterase 5A)
- PDE4C (phosphodiesterase 4C)
- PDE4B (phosphodiesterase 4B)
- PDE4D (phosphodiesterase 4D)
- PDE11A (phosphodiesterase 11A)
- PDE7B (phosphodiesterase 7B)
- PDE7A (phosphodiesterase 7A)
- PDE8A (phosphodiesterase 8A)
- PDE1A (phosphodiesterase 1A)
- PDE1C (phosphodiesterase 1C)
- PDE4A (phosphodiesterase 4A)
- AGGF1 (angiogenic factor with G-patch and FHA domains 1)
- PDE10A (phosphodiesterase 10A)
- PDE3B (phosphodiesterase 3B)
- PDE6C (phosphodiesterase 6C)
- PDE9A (phosphodiesterase 9A)
- PDE6B (phosphodiesterase 6B)
- PDE6A (phosphodiesterase 6A)

Genes annotated directly: involved in, IEA (6):
- PRKAR2A (protein kinase cAMP-dependent type II regulatory subunit alpha)
- RAB13 (RAB13, member RAS oncogene family)
- PRKAR1A (protein kinase cAMP-dependent type I regulatory subunit alpha)
- PRKAR1B (protein kinase cAMP-dependent type I regulatory subunit beta)
- STK25 (serine/threonine kinase 25)
- PRKAR2B (protein kinase cAMP-dependent type II regulatory subunit beta)

GO term: negative regulation of cAMP/PKA signal transduction
Any process that stops, prevents or reduces the frequency, rate or extent of cAMP/PKA signal transduction.
Identifier: GO:0141162
Synonyms: negative regulation of cAMP/PKA signaling
Parent terms: is a regulation of cAMP/PKA signal transduction; is a negative regulation of intracellular signal transduction
Regulates: negatively regulates cAMP/PKA signal transduction
